Organism: Homo sapiens
Source: Harmonizome dataset Klijn et al., Nat. Biotechnol., 2015 Cell Line Gene CNV Profiles
Set type: cell line
Association: gene-cell line associations by copy number variation of gene across cell lines
Measurement: copy number variation by microarray

High copy number (1256):
MIR4459 POGLUT1 TIMMDC1 TMEM39A CD80 ARHGAP31 PLA1A ADPRH DPPA2P3 LOC647323 LOC100505902 RTP4 ST6GAL1 IL1RAP COX17 POPDC2 MIR581 FGF12 GMNC SNAR-I ADGRF4 CLDN1 CCDC50 UTS2B TMEM207
CLDN16 ADGRF2P MIR3935 ARL15 PYDC2 OSTN TP63 DGKG NBAT1 GNAO1 IQANK1 MAPK15 CCDC166 LINC02878 MIR4664 SACK1H ZNF707 ZNF623 TIGD5 PYCR3 GFUS EEF1D LSG1 NRBP2 FAM43A
SCRIB MIR937 PUF60 LOC146481 LOC283914 LOC100130700 LOC100508227 ETV5 TSNARE1 BCL6 LOC100131635 LOC100507391 RTP2 RPL39L MASP1 PLEC AHSG TRA2B NMRAL2P RTP1 ADGRB1 IGF2BP2 MIR548AQ IGF2BP2-AS1 TMEM41A
LIPH NDUFS4 MIR661 LRRC24 LRRC14 RECQL4 SENP2 ARHGAP39 NAPRT C8orf82 TBCCD1 CRYGS DNAJB11 SST LY6S-AS1 GPR87 FETUB HRG GPT PPP1R16A SLC33A2 P2RY13 TOP1MT LOC253573 FLJ42393
SMCO1 LPP-AS2 GSDMD MED12L MROH6 RNF168 OPA1 GPAA1 OPLAH EXOSC4 CYC1 SHARPIN MAF1 SMPD5 SPATC1 WDR97 GRINA PARP10 ZNF251 RPL8 ZNF34 MIR4472-1 LINC00051 LOC220729 HGH1
BDH1 P2RY14 HSF1 MROH1 ZFP41 GPIHBP1 FOXH1 KIFC2 LOC100129516 ZNF517 LOC100130027 LY6E BOP1 DENND3 LOC100507316 ZNF696 DGAT1 GLI4 SCX ZC3H3 MGC2889 RUBCN RHPN1-AS1 P2RY12 LOC100287290
GPR171 JRK MIR1302-7 ARC RHPN1 MB21D2 LOC100129596 MAFA ZFTRAF1 NRROS TONSL SLC39A4 ATP13A5 SCRT1 VPS28 CATSPERQ MIR1234 CPSF1 FBXL6 MIR939 SLC52A2 ADCK5 IQCJ LY6E-DT PLAAT1
CLRN1 LY6H MIR922 ATP13A4 ADIPOQ-AS1 SLC45A4 WDR53 FBXO45 CLRN1-AS1 ADIPOQ IGSF10 TBC1D9 RNF150 SETD7 ANKUB1 MIR3919 TCERG1L NOCT ELF2 INPP5A CYP11B2 DPYSL4 KNG1 COMMD2 JAKMIP3
TPRG1 NOAZFP LRCH3 RNF13 SNORA81 SNORA4 RFC4 SNORA63 MIR1248 EIF4A2 SNORD2 MGST2 PFN2 LOC646903 ZNF7 TMEM183BP NDUFC1 NAA15 RAB33B FYTTD1 MGARP COMMD5 DRC9 TRAPPC9 CEP19
MIR569 TPRG1-AS2 OPA1-AS1 PSCA STK32C TNIK PAK2 MFSD1 RPL22L1 GATB ZFP42 MELTF-AS1 WWTR1-AS1 NKX6-2 PWWP2B RNU6-42P SENP5 LOC100131910 ZNF250 NCBP2 LINC02870 NCBP2AS2 ADGRA1 MIR3139 PIGX
SLURP1 THEM6 TUBGCP2 SLC2A2 LYPD2 CHST15 PIGZ KNDC1 ZNF16 ADAM8 RPL35A MIR202 EIF5A2 MIR4296 VENTX LOC391722 UTF1 SFRP2 LYNX1 HELT LRRC27 LY6D LOC100288181 LY6K CTBP2
CASC15 NPS GML PTPRE CHRAC1 CD2AP RNF175 TLR2 ENPP6 MIR4297 EBF3 LOC728175 C10orf90 CYP11B1 ZNF511 MTG1 FAM24A KCNK9 IKZF5 C10orf88 PSTK FAM24B-CUZD1 CUZD1 FAM24B LOC399815
DMBT1L1 TACC2 ADAM12 MYO7B C10orf120 TMEM131L CALY GPR26 ACADSB CYP27C1 LOC100506922 ERCC3 MAP3K2 IWS1 PROC MIR4783 GYPC MIR5186 BIN1 LINC01300 LHPP FAM157A C10orf143 CLRN3 BTBD16
BMS1 LINC01164 HTRA1 COL22A1 MARCHF8 OR13A1 AGO2 OAT P3H2 MIR3944 PAOX ECHS1 LOC100506255 NSMCE4A NKX1-2 C8orf33 GLRX3 RET BUB3 CPXM2 CSGALNACT2 HMX2 ALOX5 MROH5 HMX3
FUOM PRAP1 DMBT1 CTAGE7P ZRANB1 MIR5100 CFAP91 LOC100130539 HNRNPF ATE1OSP MKI67 FXYD4 ZNF469 CCNYL2 MIR4456 FANK1 DHX32 MIR3941 PLEKHA1 ARMS2 RASGEF1A ZNF252P-AS1 ZNF487 TEX36-AS1 TEX36
FAM53B ZNF32-AS3 ZNF32-AS2 ZNF32-AS1 ZNF32 ZNF485 MIR3156-1 ANKRD30BP3 ICE1 ZNF252P ZNF33B LOC283038 CXCL12 DEPP1 MIR944 FAM135B LINC00839 RASSF4 SLC9A3-OT1 LOC100288152 ZNF239 FLJ37035 MMP21 EDRF1 MIR5189
MIR4484 BCCIP UROS TMED10P1 RSU1P2 NDUFS6 MRPL36 GPR20 HNRNPA3P1 RARRES1 ZNF22-AS1 EEF1AKMT2 ABRAXAS2 SLC9A3 UBE2MP1 ATE1 PTP4A3 AADACP1 LIMS2 SNX20 LMLN LOC100505948 ZNF37BP PRKACA ASF1B
GPR17 LINC00841 MAP3K13 LOC100507373 NCOA4 FGFR2 DOCK1 MGC34800 ADGRL1 MSMB HECW2 FLJ45872 SLC39A10 SUCNR1 AADACL2 ZNF22 AADAC SAMD1 C19orf67 MIR5093 LOC727710 DNAH7 PLCL1 AKAP8L WIZ
MIR1470 AKAP8 TMEM72 LINC00840 GTF3C3 NKD1 LINC00619 RASAL3 CCDC150 LOC100130452 LINC01019 PCGEM1 RFTN2 NCEH1 LOC113230 ANKRD44 BRD4 C2orf66 PGAP1 SF3B1 MOB4 HSPE1-MOB4 HSPD1 HSPE1 COQ10B
LOC286094 KHDRBS3 PTGER1 MELTF MARS2 EPHX3 UBE2QL1 TNFSF10 LINC02145 MED10 GHSR PTK2 NR1H2 IRF2 BOLL NAPSA STK17B PKN1 MIR639 DNAJB1 GIPC1 TG SNRPGP15 IRX2 MIR151A
POLD1 OR10H2 IRX2-DT OR10H3 KIAA0513 NAPSB ANKRD18DP TMEFF2 TECR ZFAT NDUFB7 LOC100129104 ISL1 N4BP1 LPCAT1 CACNA1A DDX39A LOC642366 ECT2 IRX4 KCNC3 LINC02167 ADGRE5 CYP4F24P ZFAT-AS1
ZDHHC7 SLA BRD7 RNA5SP411 PGLYRP2 ADCY7 LOC100506858 ST3GAL1 CYP4F12 AKNA NSUN2 IQCJ-SCHIP1 SLC7A6 LINC00917 CYP4F2 OR7A5 OR7C1 SPIB CCN4 FHIP1A CAVIN2 NDRG1 CIBAR2 EXOC3 SDHAP3
SLC7A6OS PRMT7 LOC728613 TENT4A MIR4277 CCDC102A SRD5A1 LINC01018 EFR3A SUSD3 CYP4F8 CYP4F22 CCL17 CCL22 MYBPC2 EMC10 GARIN5A LOC100506114 JOSD2 OR7A10 PARD3 DNAAF1 MGMT CX3CL1 KLKP1
KLK2 KLK4 LOC146513 OC90 COQ9 POLR2C DOK4 CIAPIN1 WFDC1 ABCC12 HPYR1 LOC100507534 KLK3 TMEM277P KLK1 ABCC11 CLEC17A SLC6A3 C19orf48P SNORD88A SNORD88B ACP4 SNORD88C KLK15 FGD3
TAF1C IRF8 KLHL36 MEAK7 ATP2C2 CYP4F11 ARMC3 CYP4F3 LOC400548 KLK8 NOTCH3 HHLA1 CASP14 CMIP COTL1 HACL2 KCNQ3 OR1I1 HSDL1 SYDE1 LOC390956 WAC LOC100507353 KLK6 KLK5
KLK9 MMP15 ORM2 ASPDH CKLF CMTM1 CKLF-CMTM1 TK2 USB1 SPMIP8 RSPRY1 ARL2BP ZNF319 DAP LOC729313 KLK12 KLK11 MBTPS1 ADAMTS16 SYT3 DNAAF11 KLK7 KLK10 KCNG4 OR7A17
LOC100287592 SMPD3 SNORD111B ADAD2 PARP8 JCAD WAC-AS1 OR10H4 MTPAP SIGLEC9 MAP3K8 ORM1 TEKTL1 SNAR-F MYO10 BAMBI LRRC4B PSME3IP1 RUNX2 PLLP MIR3182 PHF20L1 LINC00837 OTUD1 CALB2
ZNF23 MLYCD GPR32 ZNF19 CRB2 EMB TMEM71 C19orf81 PTF1A SNORD111 SHANK1 MIR30B MIR30D GOLGA2P6 CTU1 MIR3927 SLC1A6 MSRB2 CLDN24 ZFP90 OR7C2 MIR601 CCNY ROPN1L LYZL1
ADCY2 DTNBP1 LINC01020 CYP39A1 MIR4278 FZD8 MIR4683 HCCAT5 SIGLEC17P ZFHX3 SIGLEC7 IGLON5 MIR938 BMP6 OR4C6 CPNE2 TXNDC5 CLEC11A VSIG10L GJD4 PLCG2 PAK1IP1 PHACTR1 CDH3 C10orf67
KLK13 RPGRIP1L CREM MIR3611 ANKRD33B CLDND2 C19orf84 NKG7 LIM2 PMFBP1 MIR1254-2 PARD3-DT RCAN2 DHX38 TXNL4B LOC100506207 DHODH HP KLK14 MAML3 TMEM14C BEAN1 CUL2 SNRNP48 LOC100506379
C6orf52 GCNT2P1 JARID2 LOC100133299 OSGIN1 DLG1-AS1 GMPR CDH12 RIOK1 CUL7 KLHDC3 MEA1 RRP36 MRPL2 TMEM14B MAK LOC100130357 CMBL SUPT3H RETREG1 KLC4 AKTIP SLC38A8 ASAP1 ZFP1
HPR CDH5 ARHGAP21 SLC35B3 NECAB2 LOC729970 MIR586 CFAP90 MARCHF6 GCNT2 DSP BASP1-AS1 ELOVL2 SLC44A3 DNPH1 SRF CUL9 ENPP5 ALG14 LINC00920 GCM2 MOCS2 ASAP1-IT1 LOC257396 TBC1D7
HULC CNN3 ABCA4 CTRB1 TRIO LOC100129617 GTPBP2 PPP2R5D ZNF622 RBL2 ELOVL2-AS1 LOC100130744 CTRB2 UBE2S BCAR1 ADCY8 ETFB ITGA1 TTBK1 MAD2L1BP SLC25A27 TDRD6 PTK7 IL34 VAC14
CTNND2 THNSL1 ENKUR ENPP4 PELO PRTFDC1 LOC643355 ZNF628 NAT14 POLH PLA2G7 RSPH9 SYCP2L NEDD9 TFAP2A TFAP2A-AS1 CMTM2 TJAP1 POLR1C LRRC73 YIPF3 DLK2 TAFA3 FASTKD3 CCT5
ITGA2 OPN5 SEMA5A OTULINL OTULIN ANKH JARID2-AS1 VAC14-AS1 DYNLRB2 LINC00518 PTCHD4 SMIM13 CD83 ERVFRD-1 MRPS18A SCHIP1 PEX6 ASAP1-IT2 LOC100506431 MIR378G MIR603 CAP2 MIR5689 MIR4637 LOC100128508
INKA2 FAM8A1 SSC5D PRINS INKA2-AS1 DDX20 GNMT XPO5 CMC2 ABCC10 ZNF318 ADTRP CLIC5 TMEM170A MTSS2 CFDP1 ZBTB45 BASP1 PRL ANKRD66 NUP153 UBE2M MTRR ATPSCKMT CHMP2A
LOC100506257 LOC729506 NUTF2P4 CNPY3 ISOC2 TRIM28 ADGRF1 EEF1E1 RAP1A RBM24 FST PTCRA STMND1 SOX4 SF3B3 KCND3 EDN1 KCNC4 SLC22A7 CRIP3 ADGRF5 MEP1A SHISA7 LOC401177 SBK2
PIP5K1P1 SNHG18 PROK1 SNORD123 MIR4458HG MIR4636 LOC100131691 MZF1 FAM90A27P CENPBD2P SBK3 VN1R2 VN1R4 BIRC8 SCARNA27 ADGRG1 CCN3 SLC6A17 MIR4458 RNF182 ZNF677 MARCHF11 LOC401176 TIMM23 SLC29A1
KCNA10 CYMP KCNA2 NUDT7 TNFRSF21 MIR4647 SLC35B2 HSP90AB1 NFKBIE ZNF702P MAL2 RNF144B DEK CDH13 SAMD12-AS1 NTF3 OLFML3 MIR548A1 TMEM151B ERVV-2 VEGFA AARS2 DRC5 ZNF808 SYT6
SLC27A5 KDM1B LOC285692 ZNF845 CACNA1C KCNA5 CDC5L BYSL MIR887 CCND3 PEX39 MRPL14 TMEM63B LOC100505711 TOMM6 ZNF813 LOC100507560 MIR4642 RPL7L1 CAPN11 MIR5194 ZNF525 E2F3 MED20 TAS2R1
ADAMTS18 AHCYL1 STRIP1 ERVV-1 UBL4B TRERF1 ALX3 GAB1 PRPH2 FOXP4 USP49 MIR4641 ATP6V0CP3 TBCC NCR2 PRICKLE4 ZNF324 ZNF446 ZNF324B SPATS1 ZNF701 LOC442132 ZNF765 TEAD4 CSF1
ZNF761 TPM3P9 NLRC5 FLJ38717 LINC03040 FRS3 KIF13A TPMT CD9 BICRAL NHLRC1 ZNF132 KCNA6 SIGLEC14 ZNF888 ANTXRL ZNF816 ZNF320 FBXL7 MIR548AX AMELX FAM9B PLEKHG6 ZNF816-ZNF321P OBI1
CYRIB GALNT8 ZNF28 LOC100506217 MDFI SPRN FPR1 ZNF321P TNFRSF1A CACNA1C-IT3 FOXM1 ZNF584 TFEB GSTM3 EPS8L3 GSTM5 ITFG2 FKBP4 NRIP2 SIGLEC5 GSTM1 RHNO1 TSPAN9 ZNF83 GUSBP1
UBR2 ZNF611 SCNN1A POU4F1 ZFPM1 GPR143 ATXN1 CACNA1C-AS4 LOC283440 LOC100506634 LOC100507424 PGC SHROOM2 LOC646862 MIR4754 RPS5 ZNF497 TULP3 P3H3 ZNF600 COLEC10 PMCHL1 PALLD ZNF837 TBL1X
LINC01512 ZNF137P GPM6B MRPS10 TRAPPC2 TCEANC OFD1 RAB9A GUCA1B PRDM9 GUCA1A PKD1L2 A1BG-AS1 EGFL6 VWF TNFRSF11B LOC100288814 LOC441666 WWC3 ZNF827 A1BG TMEM44 CRACR2A ORMDL3 ZSCAN22
KCNA1 LOC340107 GPR162 LINC00331 TAF8 CLCN4 GSDMB C6orf132 LTBR LRRC3C RNU6-79P KLF12 ERVK3-1 BORA PIBF1 GRIN2B CNGB1 MYCBP2-AS1 MZT1 DIS3 LOC100128816 XPNPEP2 ZNF468 SPRY2 CACNA1C-AS1
APLN UTP14A ZDHHC9 SASH3 CLN5 FBXL3 ZNF8 CENPN BCL2L14 CDH18 LINC00977 BCORL1 MYCBP2 PARP11 NDUFA9 CAGE1 ADGRE2 ZIC4 LRIT3 LOH12CR2 LRP6 PCDH10 ZIC1 PABPC4L MANSC1
LMO7 LINC00613 LINC00402 LMO7DN LOC100506248 LOC440982 CISD2 ZPBP2 ADGRE3 CDH10 LINC00940 CREBL2 CD33 DCP1B UBE2D3 CACNA2D4 LINC00347 COMMD6 MIR5705 SLC9B1 LRTM2 GSDMC EGF LEF1-AS1 HSD17B13
CYP2U1 KLHL8 OBI1-AS1 DIPK2A RBM26 ACOD1 MANBA GPR19 MIR3665 SLAIN1 UCHL3 BTF3P11 STK24 DNAH5 RBM26-AS1 SCEL LOC100129307 AFF1 NDST3 LINC02899 RNU6-66P EDNRB-AS1 C4orf36 KLF5 EDNRB
SNHG8 SNORA24 PRSS12 NFKB1 IPO5 SLC10A6 RAPGEF2 NDFIP2-AS1 LEF1 NDFIP2 HSD17B11 HADH LINC00311 STK35 DSPP SLC7A11 CDKN1B COL27A1 TBC1D4 RNU6-35P MIR3686 NRP1 ABCC4 LINC00446 LOC100130746
CRISPLD2 PTPN3 NUDT9 CDS1 WWTR1 DMP1

Low copy number (357):
MIR4527, AGAP1-IT1, FAM25A, ANXA2P3, AGAP11, GLUD1, E2F8, SHLD2, AKAP13, LOC100507468, LOC283692, AP3B2, LOC283693, LINC00933, ZNF592, GOLGA6L5P, ZSCAN2, WDR73, SEC11A, NMB, UBE2Q2P1, SCAND2P, GOLGA6L3P, PDE8A, MIR1179,
LOC338963, HOMER2, TM6SF1, HDGFL3, WHAMM, FSD2, SCARNA15, SNHG21, RAMAC, C15orf40, BTBD1, AEN, MIR4515, MIR3529, MIR7-2, SH3GL3, AGBL1, MRPS11, MRPL46, DET1, LOC642423, DNM1P41, GOLGA2P7, LOC440300, UBE2Q2P16,
OTOS, BNC1, NSD2, NELFA, SCARNA22, MIR943, EFL1P1, ADAMTSL3, GPC1, COPS9, PP14571, MIR149, LETM1, ANKMY1, FGFR3, LOC151174, MIR548AP, GPHRB, NBPF9, LOC284561, VPS45, PLEKHO1, BCL9, GJA8, MIR5087,
AGBL1-AS1, ACP6, ASPNAT, ADAMTSL4, NICOL1, ANP32E, LINC00052, GPHRA, LOC728989, RNVU1-7, NBPF11, LINC00624, LINC01587, LOC100505824, HYDIN2, NBPF12, POLN, MXD4, HAUS3, MIR4800, MIR4257, SH3BP2, ZBTB49, LYAR, TMEM128,
TNIP2, ASB18, FANCI, STX18, TARS2, ECM1, FALEC, OTOP1, THEM4, PIP, TAS2R39, LINC01107, ASB1, TWIST2, LOC93463, SCLY, UBE2F-SCLY, LOC100287387, ERFE, ILKAP, UBE2F, OR6B2, OR6B3, PRR21, COPS8,
AQP12B, AQP12A, FAM193A, RAMP1, RBM44, GPR35, DUSP28, PDZK1, RNPEPL1, CAPN10, OTUD7B, LRRFIP1, RPRD2, MIR4440, AGAP1, SPRR2G, SPRR2C, POLR3C, SPRR2D, SPRR2A, PRKAB2, SPRR2E, SPRR2F, ABHD2, PDIA3P1,
SPRR2B, PAQR5, CHD1L, ZFYVE28, FMO5, SNCG, ADIRF, ADIRF-AS1, PRPF3, MGC16025, POGZ, ESPNL, KLHL30, MCL1, PAWR, ENSA, AGXT, BOK, ATG4B, THAP4, DTYMK, ING5, BOK-AS1, STK25, LOC285095,
FARP2, SEPTIN2, GOLPH3L, RNF115, MIR1276, MIR3133, LOC728208, RTP5, KLHL25, THEM5, MTERF4, LOC728763, MAB21L4, LOC200772, ARNT, CTSK, LOC100289034, LOC728323, CD160, SLC38A3, GNAT1, HORMAD1, CTSS, HRNR, PROM1,
MIR9-3HG, MIR9-3, NTRK3, MIR4269, TTR, PRR27, LOC100652770, D2HGDH, POLG, INO80C, MIR4319, MEP1B, SETBP1, SLC25A52, LOC646778, SNORD58A, SNORD58B, GAREM1, MIR3975, GAL3ST2, NEU4, DSG2, TPGS2, DSG3, ALPK3,
FHOD3, DTNA, MIR187, MAPRE2, DSG4, B4GALT6, ELP2, RPL17, MIR3929, GALNT1, ZBTB7C-AS2, ZNF271P, ZNF24, SLC14A1, ZSCAN30, ZNF396, ZNF397, RPL37A, LOC100507554, RPL17-C18orf32, SLC39A6, IFT54, C18ORF21, RPRD1A, MIR4678,
MINPP1, ZCCHC2, ST8SIA3, CNOT9, SIGLEC15, CXXC1, RNF125, EPG5, PSTPIP2, MBD1, ARK2N, S100A10, SNORD58C, MIR1539, WBP11P1, STK32B, HDAC4, KLHL14, NTRK3-AS1, RNF138, DSG1, C18orf32, ATP5F1A, HAUS1, ASXL3,
USP37, SLC28A1, MIR4744, SKOR2, LINC00907, HDHD2, IER3IP1, MOCOS, ISG20, SERPINB12, TRAPPC8, ACAA2, DRC11, ATAD1, PAPSS2, KATNAL2, ACAN, CPLX4, SMIM21, PTGR3, GALR1, HAPLN3, PIAS2, NOL4, RHCG,
PIK3C3, LINC00607, PTEN, NDUFA10, SCARNA17, LOC100653247, FECH, CFAP53, PASK, MALT1, FBXO15, KC6, CCDC178, RNF152, SERPINB13, KCNG2, EPHA4, KIAA1328, LINC00908, SERPINB5, ZNF236, SERPINB11, ATP8B1, SERPINB3, SERPINB4,
CYB5A, LINC01963, NARS1, SLC66A2, LOC100131655, ELOA3BP, ELOA3DP, ELOA3P, LOC100505474, DONSON, FLJ44313, TIMM21, SEC11C, ELOA2, ACSL3, SGPP2, ALDH1A3, MIR924HG, ATP9B, LMAN1, SYT4, FARSB, DYM, LOC400661, PHLPP1,
RBFA, LOC100505549, LOC100505853, RIT2, SMAD2, SNED1, KDSR

Gene list: HCC1937
